Organism: Homo sapiens
Source: Harmonizome dataset Reactome Pathways 2014
Set type: pathway

Genes (70):
- AGRN (agrin)
- ARTN (artemin)
- CACNA1C (calcium voltage-gated channel subunit alpha1 C)
- CACNA1D (calcium voltage-gated channel subunit alpha1 D)
- CACNA1G (calcium voltage-gated channel subunit alpha1 G)
- CACNA1H (calcium voltage-gated channel subunit alpha1 H)
- CACNA1I (calcium voltage-gated channel subunit alpha1 I)
- CACNA1S (calcium voltage-gated channel subunit alpha1 S)
- CACNB1 (calcium voltage-gated channel auxiliary subunit beta 1)
- CACNB2 (calcium voltage-gated channel auxiliary subunit beta 2)
- CACNB3 (calcium voltage-gated channel auxiliary subunit beta 3)
- CACNB4 (calcium voltage-gated channel auxiliary subunit beta 4)
- CDK1 (cyclin dependent kinase 1)
- CNTN2 (contactin 2)
- COL4A1 (collagen type IV alpha 1 chain)
- COL4A2 (collagen type IV alpha 2 chain)
- COL4A3 (collagen type IV alpha 3 chain)
- COL4A4 (collagen type IV alpha 4 chain)
- COL4A5 (collagen type IV alpha 5 chain)
- COL6A1 (collagen type VI alpha 1 chain)
- COL6A2 (collagen type VI alpha 2 chain)
- COL6A3 (collagen type VI alpha 3 chain)
- COL6A5 (collagen type VI alpha 5 chain)
- COL6A6 (collagen type VI alpha 6 chain)
- COL9A1 (collagen type IX alpha 1 chain)
- COL9A2 (collagen type IX alpha 2 chain)
- COL9A3 (collagen type IX alpha 3 chain)
- CREB1 (cAMP responsive element binding protein 1)
- FGFR1 (fibroblast growth factor receptor 1)
- FYN (FYN proto-oncogene, Src family tyrosine kinase)
- GDNF (glial cell derived neurotrophic factor)
- GFRA1 (GDNF family receptor alpha 1)
- GFRA2 (GDNF family receptor alpha 2)
- GFRA4 (GDNF family receptor alpha 4)
- GRB2 (growth factor receptor bound protein 2)
- HRAS (HRas proto-oncogene, GTPase)
- IL6 (interleukin 6)
- IL6R (interleukin 6 receptor)
- IL6ST (interleukin 6 cytokine family signal transducer)
- JAK1 (Janus kinase 1)
- JAK2 (Janus kinase 2)
- KRAS (KRas proto-oncogene, GTPase)
- MAP2K1 (mitogen-activated protein kinase kinase 1)
- MAP2K2 (mitogen-activated protein kinase kinase 2)
- MAPK1 (mitogen-activated protein kinase 1)
- MAPK3 (mitogen-activated protein kinase 3)
- NCAM1 (neural cell adhesion molecule 1)
- NCAN (neurocan)
- NRAS (NRAS proto-oncogene, GTPase)
- NRTN (neurturin)
- PRNP (prion protein (Kanno blood group))
- PSPN (persephin)
- PTK2 (protein tyrosine kinase 2)
- PTPN11 (protein tyrosine phosphatase non-receptor type 11)
- PTPRA (protein tyrosine phosphatase receptor type A)
- RAF1 (Raf-1 proto-oncogene, serine/threonine kinase)
- RPS6KA5 (ribosomal protein S6 kinase A5)
- SOS1 (SOS Ras/Rac guanine nucleotide exchange factor 1)
- SPTA1 (spectrin alpha, erythrocytic 1)
- SPTAN1 (spectrin alpha, non-erythrocytic 1)
- SPTB (spectrin beta, erythrocytic)
- SPTBN1 (spectrin beta, non-erythrocytic 1)
- SPTBN2 (spectrin beta, non-erythrocytic 2)
- SPTBN4 (spectrin beta, non-erythrocytic 4)
- SPTBN5 (spectrin beta, non-erythrocytic 5)
- SRC (SRC proto-oncogene, non-receptor tyrosine kinase)
- ST8SIA2 (ST8 alpha-N-acetyl-neuraminide alpha-2,8-sialyltransferase 2)
- ST8SIA4 (ST8 alpha-N-acetyl-neuraminide alpha-2,8-sialyltransferase 4)
- TYK2 (tyrosine kinase 2)
- YWHAB (tyrosine 3-monooxygenase/tryptophan 5-monooxygenase activation protein beta)

Gene list: NCAM signaling for neurite out-growth
Link: http://www.reactome.org/PathwayBrowser/#/R-HSA-375165
